GO0008544 epidermis development
Homo sapiens, miEAA, miRWalk GO mature

microRNAs (71):
hsa-let-7a-5p hsa-let-7b-5p hsa-let-7c-5p hsa-let-7e-5p hsa-let-7f-5p hsa-let-7g-5p hsa-miR-1-3p hsa-miR-100-5p hsa-miR-10b-5p hsa-miR-122-5p hsa-miR-1226-3p hsa-miR-124-3p hsa-miR-125b-5p hsa-miR-141-3p hsa-miR-142-3p hsa-miR-145-5p hsa-miR-148b-3p hsa-miR-149-5p hsa-miR-155-5p hsa-miR-15b-5p hsa-miR-16-5p hsa-miR-17-5p hsa-miR-181a-5p hsa-miR-181d-5p hsa-miR-186-5p
hsa-miR-18a-3p hsa-miR-18a-5p hsa-miR-191-5p hsa-miR-192-5p hsa-miR-193b-3p hsa-miR-196a-5p hsa-miR-197-3p hsa-miR-199b-5p hsa-miR-19a-3p hsa-miR-19b-3p hsa-miR-200c-3p hsa-miR-205-5p hsa-miR-20a-5p hsa-miR-21-5p hsa-miR-211-5p hsa-miR-215-5p hsa-miR-218-5p hsa-miR-22-3p hsa-miR-221-3p hsa-miR-23b-3p hsa-miR-24-3p hsa-miR-26a-5p hsa-miR-26b-5p hsa-miR-296-3p hsa-miR-29c-3p
hsa-miR-30a-5p hsa-miR-31-5p hsa-miR-320a-3p hsa-miR-335-5p hsa-miR-33a-5p hsa-miR-340-3p hsa-miR-34a-5p hsa-miR-375-3p hsa-miR-423-3p hsa-miR-423-5p hsa-miR-448 hsa-miR-455-3p hsa-miR-484 hsa-miR-498-5p hsa-miR-519d-3p hsa-miR-548b-3p hsa-miR-615-3p hsa-miR-671-5p hsa-miR-7-5p hsa-miR-744-5p hsa-miR-9-5p
